# somite 26

Organism: Danio rerio
Source: ZFIN single-gene phenotypes, by affected structure or process
Aspect: zebrafish anatomy

Undifferentiated mesodermal component of early tail segment 26 or metamere, derived from paraxial mesoderm; forms the myotome, sclerotome and perhaps dermatome.

Genes whose perturbation gives this phenotype (1):
- supt6h (SPT6 homolog, histone chaperone and transcription elongation factor): (aplastic) supt6h<sbu2/sbu2> ZDB-PUB-070629-6

Identifier: ZFA:0000074
Parent terms: is a somite
